Organism: Homo sapiens
Source: Rat Genome Database disease ontology annotations
Evidence codes: IAGP association of genotype and phenotype

Genes annotated directly (1):
- ADAM10 (ADAM metallopeptidase domain 10): IAGP from ClinVar; IAGP from ClinVar PMID:25741868 | susceptibility, IAGP from OMIM

Disease: reticulate acropigmentation of Kitamura
A pigmentation disease characterized by lesions that initially arise as letiginous, hyperpigmented macules in a reticular pattern on the dorsal aspect of the hands and feet. Over time, lesions may spread proximally and may darken; palmoplantar pitting and dermatoglyphic disruption may also be present.
Identifier: DOID:0060258
Synonyms: Acropigmentatio Reticularis; Kitamura Reticulate Acropigmentation; RAK; RAPK; Reticulate Pigmentation of Kitamura; RPK
Parent terms: is a Dowling-Degos disease
